# USF1 (upstream transcription factor 1)

Organism: Homo sapiens
Source: ChEA3 tissue library, breast
Content: genes co-expressed with the factor in samples of this tissue

Co-expressed genes (300):
LMO3, EMX2, RPS3AP46, CELF5, HMGN1P14, GCM1, GBP1P1, SULT1A1, RPS2P45, AC091493.1, ZNF66, SYCP3, LRRC37A, C19orf48P, FAM76A, ABC7-42418200C9.1, CD3G, SCUBE1, ZNF688, SERAC1, CDKL1, ADRB1, GNPTAB, NIFKP4, PCNX2,
PPM1N, BROX, EFR3B, SLC25A48, CYCSP35, DAW1, PPIL6, SUZ12P1, GPR35, CTD-2542C24.3, RP11-43P5.1, POU2F3, HTATSF1P1, ELAVL3, BMI1P1, AC008686.1, RPL32P31, RP11-44N17.1, SEC63P2, KLLN, TBR1, GPLD1, RP11-164C12.1, OPRK1, MYO3B,
DNAJB5P1, DCLRE1C, CACNA1A, RP11-385M4.2, AC068044.1, KXD1, HINT3, RP11-172F4.2, PNRC2P1, CELF4, MTHFD2P1, ACTG1P19, PGBD4, RP11-46H11.2, MYOG, GRM3, RNASEH2B, TRIM72, GPATCH2, CNKSR2, RP11-113I24.1, BAG4, NPM1P32, SUMO2P6, ZNF333,
GFAP, ENO1P1, CFAP157, DCUN1D3, TTC39C, PCBP2P3, ALG14, AFMID, SIAE, FGF8, GPR85, RPSAP7, SNX18P14, LLNLF-187D8.1, PTGIR, SFI1, ZNF578, BCDIN3D, MON1B, FBXL17, WNT3, SRSF4, KLHDC1, SRGAP2B, SYT14,
UBTFL9, LMO7DN, RP11-507M3.1, CNGB1, CEBPZOS, ZNF683, TCF3P1, AC010287.1, ATP5MC1P5, ZC2HC1C, SDC3, TRPV1, IL5RA, HAUS5, GRIA4, RSRC1, PIGX, RP11-15B24.5, SLC30A7, TIAL1, CBX3P4, FGF18, CSKMT, REX1BD, FMR1,
BMS1P7, ANKRD13D, RP11-597G23.1, PDGFA, RP11-51L5.7, COA6, SPATA4, CAGE1, ZNF280B, CSF2RA, POPDC2, SENP2, MESP2, CCNL1, FOXP2, CTD-2369P2.10, FHIT, KRT8P14, CCNDBP1, ANKRD54, ZSWIM1, RP11-302B13.1, ELOCP12, ELOCP6, RBMY2YP,
OR8I4P, GABBR2, CDY19P, AC006335.6, RP11-19P22.3, TSPY18P, TSPY19P, USP9YP8, FAM110B, MTND3P3, USP9YP30, MIA2, GU182339.12, GU182347.12, AC007322.3, USP9YP18, RP6-166C19.12, RP6-166C19.13, RP6-166C19.15, RP6-166C19.19, RP6-166C19.21, RP11-503N18.5, TRBV22OR9-2, LL22NC03-23C6.15, RP11-317O24.3,
RP5-1193P9.4, RP11-356K22.1, IGLJ4, AC063956.1, AC063956.2, RP11-32B5.4, AC010518.3, RP11-483E23.12, RP11-536P16.11, USP9YP22, RP11-344N17.13, IGHVIII-5-1, BPY2DP, RP11-147B8.3, GU182339.6, RP11-395E19.5, ABC12-47043100G14.2, AC005042.1, AC006499.9, AC007742.3, AC008622.1, AC008641.1, AC010518.2, AC011380.1, AC012363.1,
AC016734.1, AC018902.1, AC022210.1, AC026449.1, AC055866.1, AC069499.1, AC073130.2, AC098784.1, AC104581.1, AC105009.1, AL135842.1, AL138751.1, AL158839.1, AL356135.1, AP001888.1, CDY17P, CH17-184J24.2, CH17-184J24.3, CH17-184J24.4, CH17-220P3.1, CH17-220P3.2, CH17-220P3.3, CR759815.1, CR847794.1, GPM6BP1,
GPM6BP2, GU182354.3, GU182358.3, HSFY6P, HSFY7P, HSFY8P, IGHD1-1, IGHD1-14, IGHD1-20, IGHD1-26, IGHD1-7, IGHD1OR15-1A, IGHD1OR15-1B, IGHD2-21, IGHD2-8, IGHD4-11, IGHD4-17, IGHD4-23, IGHD4-4, IGHD4OR15-4A, IGHD4OR15-4B, IGHD5-12, IGHD5-18, IGHD5-24, IGHD5-5,
IGHD5OR15-5A, IGHD5OR15-5B, IGHD6-13, IGHD6-19, IGHD6-25, IGHD6-6, IGHD7-27, IGHVII-15-1, IGHVIII-22-2, MICG, NMTRS-TGA3-1, OFD1P13Y, RAB9AP2, RAB9AP5, RP1-66C13.2, RP11-145M9.2, RP11-157B13.10, RP11-324E6.8, RP11-467N20.8, RP5-1174J21.1, RP6-166C19.18, RP6-166C19.23, ELOCP10, ELOCP11, ELOCP15,
ELOCP16, ELOCP26, ELOCP34, ELOCP4, ELOCP5, ELOCP8, TRBD1, TRDD1, TRDD2, TRDD3, TRIM60P10Y, TRIM60P9Y, TSPY16P, USP9YP17, USP9YP23, USP9YP24, WI2-1043J20.1, ZNF736P12Y, ZNF736P2Y, RP11-932O9.3, RP11-473P24.2, RP11-108F14.1, DLGAP5P1, AL162426.1, RP11-1437A8.2
